MRPS25
Homo sapiens, miEAA, miRTarBase mature

microRNAs (22):
- hsa-miR-143-5p
- hsa-miR-7108-5p
- hsa-miR-504-3p
- hsa-miR-16-5p
- hsa-miR-7155-3p
- hsa-miR-181b-2-3p
- hsa-miR-4430
- hsa-miR-150-3p
- hsa-miR-4420
- hsa-miR-3652
- hsa-miR-509-5p
- hsa-miR-663b
- hsa-miR-122-5p
- hsa-miR-181b-3p
- hsa-miR-6890-3p
- hsa-miR-509-3-5p
- hsa-miR-4418
- hsa-miR-433-3p
- hsa-miR-653-3p
- hsa-miR-149-5p
- hsa-miR-3136-3p
- hsa-miR-3135b
